Organism: Drosophila melanogaster
Source: Gene Ontology annotations
Aspect: biological process
Evidence codes: IMP mutant phenotype

Genes annotated directly (1):
- AMPKalpha (AMP-activated protein kinase alpha subunit): involved in, IMP PMID:20478298

Further genes annotated to more specific terms (3):
- ITP (Ion transport peptide)
- Ms (Myosuppressin)
- Tk (Tachykinin)

GO term: regulation of digestive system process
Any process that modulates the frequency, rate or extent of a digestive system process, a physical, chemical, or biochemical process carried out by living organisms to break down ingested nutrients into components that may be easily absorbed and directed into metabolism.
Identifier: GO:0044058
Parent terms: is a regulation of system process
Regulates: regulates digestive system process
Child terms with annotated genes: regulation of hindgut contraction (1); positive regulation of digestive system process (1); negative regulation of digestive system process (1); regulation of defecation (1)
